Organism: Homo sapiens
Source: DIANA-TarBase v9 (part 3 of 3)

Targets supported by HITS-CLIP, sRNA-Seq, continued:
TRMT11, YBX3, CD53, YTHDF2, MAGED1, SNX14, RWDD1, HNRNPD, SAMD4B, DCTN1, HES4, MRFAP1L1, ABT1, GOLM2, CHORDC1, C8orf88, GAB2, GRPEL2, MRPL35, OLA1, PITHD1, NDUFAF8, NOLC1, SSB, EBAG9,
SPRYD3, MBTPS1, MTREX, PPP1CB, FMR1, NAB1, NEMP1, IFT46, IRF2BP2, RAP2C, PKN2, PSMD10, RPL26, FTSJ1, MDH2, GRHPR, SUGP2, TAF5L, SEC23A, FBLN1, TFAP2C, TYMS, SLAIN1, NCKIPSD, ABHD10,
PNRC1, OAT, SMOC1, GRHL2, HNRNPF, CAST, ABCB10, ITGA6, RPL36, COL3A1, C6orf89, ZC3HC1, EIF5B, CSNK1E, OXA1L, ZC3H11A, MPP1, ST13, KIF4A, ESYT2, LGALS8, MAT2B, ARMCX2, IQGAP1, HLA-A,
LSM12, TKFC, NUP43, PTP4A2, CCAR1, LEPROT, SRGN, AARS1, DUSP1, RHOQ, CDCA7L, SARNP, HK1, PRMT2, SYNM, ATXN2, RHOT1, WDR77, WIPF1, ARMC1, SMIM29, PDIA4, TIMP2, CD99L2, LYSET,
COL4A5, COQ9, TOP1MT, RANBP9, GABRA5, NUP88, TTC39A, DYNC1LI2, ZC3H7A, CNOT2, LRCH2, MYO6, TRIP10, ELP2, LAMB1, SERPINA3, NCLN, HEBP1, FAABTP, RHOD, SLC25A11, PRKAA1, COL1A1, ESR1, XRCC5,
LSM14A, PAF1, HNRNPH2, NDUFA9, DNM1, DBN1, RPS6KA3, PNPO, GOLIM4, ABCC5, RCC1L, YIPF5, MSH2, BCKDHA, ELP1, NQO2, GPAT4, HNRNPL, SEZ6L2, NUP133, LTBP3, DNM1L, MOGS, MYOF, NCKAP1,
SSRP1, CACYBP, CTSL, TSLIG3A, EEIG1, HCCS, MTA2, RAB6A, ETS2, XRCC1, CHMP1B, TRPC4AP, DENND6A, FLOT1, PINK1, PRIM1, KAT2A, RABGAP1, SNX17, MAPK9, SPCS2, SLIT2, ODR4, DNTTIP2, KGD4,
H1-2, ATP6V1C1, NFRKB, DCAF6, COL5A1, BZW2, STK32C, OLFM1, INTS14, TIMM17B, HLA-B, KNTC1, THOC2, NR2F1, CD44, RALA, ANKRD40, ATP6V1A, SLF1, GRN, SNX7, NCBP1, PJA2, EIF4G1, CALD1,
XPO1, HMCN1, NEK6, BCAM, HMGB1, SKA2, ERLEC1, OVCA2, SNW1, AFF4, FBN1, ADGRG6, CMTM6, DPYSL3, STX16, RAD51, TANK, UPF3A, NOL10, PMPCA, DNAJC6, DUT, WDHD1, OAZ2, PACSIN2,
SULF2, AK1, PRP4K, ZEB2, TSPAN13, PDHX, SLC25A6, ACADVL, ZNF532, RPE, RITA1, KLHL13, TOPORS, UTP14A, NBN, SEMA3B, VDAC3, KRT10, CEP20, ZC3H7B, CENPF, PLCG1, TLN1, PRKCB, NARF,
CPLX2, TBCE, CCDC71, CHCHD1, HNRNPA0, RTCB, ZFTRAF1, TFF1, TAL1, ATP9A, PRXL2A, SRC, CELF1, ELAPOR2, RIC8A, TIMM13, NAGLU, BCS1L, PPP6C, GET4, CA2, ASAH1, CDC23, AGRN, GATAD2A,
DNASE1L1, RAP1B, BTAF1, GOLGA8A, UBL3, PPIP5K2, TACC2, STX12, ZDHHC4, BCAS2, WSB2, TM9SF1, SEPTIN5, CAPN7, MATR3, PSMD8, HP1BP3, MRPL42, METTL3, SEC23IP, SMCO4, NCOA7, SCARA3, STAT6, RTL8B,
RPS17, ATP5PO, PALM2AKAP2, VTA1, CRIM1, ITCH, THOC1, HDAC6, SALL2, CERS6, ALG2, TNFRSF10B, TM7SF2, COIL, DBI, SERPINE1, HNRNPUL2, TASOR, PTPN12, RPS19, PRPSAP2, RBM22, VDAC2, EXOC2, PHF5A,
USP11, RAB5A, ATOX1, THOP1, LTA4H, ORMDL3, TK1, PDE8A, PFKM, RAB8A, SDAD1, PPP2R2C, RPS7, ZNRF1, DCLRE1A, R3HDM4, RBM26, EIF6, APPBP2, PABPC4, KCTD3, CTCF, SRPK2, PTPN13, MAP3K11,
ATP5F1E, NEDD4, UBE2I, COPG2, ENG, PPP1R18, PARD3, PRMT1, SPIDR, ZMYND11, S100A16, PDE4DIP, MATK, NTMT1, MRPS14, AGAP3, EYA3, SCCPDH, FAF2, BROX, HEATR6, TMEM209, UQCRC2, SCAND1, PIH1D1,
RHOB, BRCA1, UBE2Q2, TACC1, POMGNT1, SELENOI, DROSHA, CDK9, RPL4, IFT81, VPS29, PCNT, DHX36, FKBP10, UBE2V1, CDC50A, ALDOA, SEC22B, MRPL30, APMAP, ADD1, HIRA, RPS2, SRGAP2, USP33,
GLT8D1, VPS35, COBL, PSMA6, POLE, NCBP2, ZNF282, NPLOC4, ANXA1, TRPM7, MTIF2, AKR1C1, GFM1, KANK2, PFKFB3, SAP30BP, TMEM126B, TALDO1, TMX1, TANC2, TARBP1, CNTN1, TCTN3, SLC30A5, ORC5,
ARRB1, QRICH1, DDX10, NEMF, NSMF, CFAP97, EIF2S2, HSPA13, ATRX, GAPVD1, SETD3, TIPIN, SGK1, GTF2I, EIF4G3, CCDC71L, LRR1, DENND3, RNF34, DIS3, FAM216A, TUBA1A, DDX42, FHL1, TARS1,
PC, HID1, PRRC2B, PRKAR2B, RANBP2, RAD51AP1, ZNF503, APP, CHD1, METAP1, DDX1, LGR4, EAPP, NFYC, BTBD6, SLC5A6, CENPK, HNRNPDL, VEZF1, ZIC2, COG4, ANKHD1, CD2AP, RAP2A, PARN,
HNRNPA2B1, LZTR1, UBE4B, DARS2, NUBP1, TMEM248, TOMM34, RET, DYNLT2B, DLG1, COMMD10, GABPA, SYNJ2, RHNO1, MAP7, TSC22D1, LYN, GTF3C5, CDC42BPA, ACAT2, GAMT, BCR, FAM199X, INTS7, NTN4,
MRPS27, PATZ1, ADSS2, CMBL, TRIM16, NEO1, PRDX6, RGS10, PMM2, UBXN6, DEGS1, STRAP, UGP2, DSCC1, CTBP2, LSS, SUGT1, ENSG00000260914, PITRM1, GEMIN5, PRPF4, IFT52, RANBP3, MAK16, PMF1,
RACGAP1, ZRANB2, BEX3, NDUFS4, MSANTD3, CZIB, ID4, CDC42, CUL2, PRPF38B, PPWD1, EEF1A2, CAMTA1, SYTL2, HSF2, BUB1, CCNL2, DZIP1, ERLIN1, TAF13, RPL27, AIFM1, SEPTIN7, APBB2, MLH1,
EXOC8, CAB39, FKBP5, PRDX3, ZDHHC12, SLC39A6, P4HA1, ADPGK, ANAPC16, ATPAF1, HNRNPH3, CSNK2A2, ITPK1, SGSM3, UFD1, PRPS1, BBX, BRD8, PTPRF, SUPV3L1, RPAP3, GTF3C1, EPB41L5, MINDY3, BLVRA,
TBPL1, DENR, EPN3, GNB5, APEH, CCT8, ARFRP1, PDS5A, TIMP1, SAMD1, HHEX, TMEM59, MRS2, MKRN2, FIS1, ADSL, ARAF, CUEDC1, DHX30, STAT5A, PSMD5, EIF4E2, ALDH9A1, GPBP1L1, NAMPT,
UAP1, UTP23, AAMP, CSTF2, COL12A1, UBQLN1, BIN1, TUG1, GAK, MCM7, SPATA20, DPP9, HLTF, SLC39A3, ABAT, ALKBH7, BEX2, ABHD2, C9orf40, SFT2D1, FUCA2, ITGAV, MFGE8, BOLA2B, TRAM1,
P4HTM, F3, PODXL, CYB5R3, DARS1, ZNF639, UCK1, SMAD5, MASTL, BAMBI, VKORC1L1, RUVBL2, SF3B6, NT5C3A, ZFAND3, PPP4R2, CTNND1, DVL2, TMEM60, IDI1, PSPC1, CTSZ, RFK, SEPHS1, STRBP,
TSPYL2, MYO1C, CCNY, PRKCD, PSME4, ITM2A, COX6B1, PPIB, ALCAM, KRIT1, ABCC3, TRUB1, DDX5, DERA, LAPTM4A, MORF4L1, CSNK1A1, MAPK1IP1L, PAFAH1B3, CCPG1, PPIL2, MACF1, HSPA4, PPP1R3C, WDR75,
GDI2, KTN1, RBM8A, BCAT1, RBM15B, RAP1GDS1, ANXA3, JOSD1, SCOC, TCEA1, SRRT, TMEM256, KHSRP, IMMT, PSMC3, RAD51C, PRPF39, SCAF8, STC1, SLC22A5, CCDC47, FUT8, KCTD15, CLIC1, ABCB8,
LRRC40, ENTR1, DRG1, HACD3, SIL1, FXR2, TOPBP1, MINPP1, CHUK, PNISR, GALNT6, MTOR, FAM8A1, MYH10, ARMC6, CDK5RAP2, CHTF8, LUC7L3, GPC1, TTI1, NDUFA1, KIAA0040, F2RL1, SUN1, CDH13,
DHTKD1, NINJ1, TATDN3, CIAO1, SRSF2, DNMT1, LUC7L, KIF20A, SIPA1L3, IDH3G, DLST, GMPPA, HIF1A, ZC3H14, PHKG2, AK3, AKIP1, ENSG00000284776, FBXO11, MOB4, PREP, RAE1, PLOD3, KIF13A, RAB31,
ZNF770, KIF23, NR3C1, PRMT3, GFPT1, STXBP5, SLF2, GNL2, EFEMP1, SRP72, SEC14L1, ARG2, BCAN, VAV2, IKBKG, OPA1, NAP1L4, STXBP1, DYNC2I2, TBX2, MAEA, ABCG2, PRNP, FGFRL1, PBX1,
ITM2B, SMARCD2, KEAP1, ATP6V0D1, MRPL20, CCDC167, PNMA8A, OBSL1, N4BP3, TPR, ITGB4, TRIAP1, CEP170B, EIF2A, TOE1, BYSL, RFC2, PLK2, CDK5, SDHAF3, ERBB3, PHF3, LEMD2, HSPA9, GMCL1,
TLK2, SRP9, GGA2, IMPA1, PPP6R1, COASY, GIGYF2, FUBP3, AP1B1, RNF139, TMEM263, FCHO1, ANO10, DAPK1

Targets supported by Luciferase Reporter Assay, Western Blot (1):
- XRCC2 (X-ray repair cross complementing 2)

Targets supported by Microarrays (415):
SOCS2 PGAP6 DSC2 CLTCL1 RP1 FGFBP1 ALDH3B2 OSCAR CTSK OSBPL11 SCAF1 BTN3A3 INSC TIFA DRD5 CHRDL1 PLCZ1 DEXI CPB2 TRIM14 AAAS CACNG5 APOL3 ZNF488 SCUBE2
IFI44 SIRPD KRTAP11-1 GLIS2 GLDN ASB2 UBE2S NDUFAF6 RPP25L ICAM1 PARP11 SIRPB1 SSX1 CBS OR1A1 MOB3B SAMSN1 FLG ASS1 PPP1R11 BLID ADAMTSL1 LCE1E SERPINB2 AMMECR1
PDE10A RTN4RL2 TMEM218 DRC2 BAD DDX60 RNF10 DUSP23 GOLPH3L ZC3HAV1L AP5S1 TMEM150A ZNF580 IL7R CCRL2 CXXC5 ZNF436-AS1 UBE2L6 C10orf55 PPM1M TMEM156 KRTAP4-2 CPNE2 COPG1 IMPDH2
THAP10 CNRIP1 GBP3 OAS2 CFAP54 LTF HOMER2 TCIRG1 FBXO6 POMZP3 RNF41 ATP10D APOBEC3B SMO OLFML3 SLC25A10 MMRN2 THBD TRIM5 IDH3B CNGA1 PIK3CD MRPS10 CDK2AP2 NLRP10
LDHAL6A PLAU GJB2 IL7 PLA2G4A TNS4 SELENOM RHOG IL1RAP GDA LHCGR TAF1 STK32B CHRNA2 TRPA1 DDX60L LGR5 SHANK1 ZNF419 GDNF DDIT3 BTN3A1 IL21R USP21 FGF1
TANGO6 KRTAP10-11 BCL2A1 PYCR1 EIF1B ZNF630 SGCE DDR2 APOL6 IER2 FLAD1 RPAP1 CCNB1IP1 MTSS1 ZFP69B VSIG10L MYEOV CRYL1 PIK3C2B BABAM1 PAPPA2 DHRS11 KAAG1 SNAPIN MKX
GSTA4 POLR2H SPRYD4 PCK2 TAPBP ZNF572 MTMR1 NABP2 PNN SLC71A3P ZNF469 NFS1 PSMB8 CRADD RDH16 FRMD4B WDR45 C10orf105 BDNF FGFBP3 PLOD1 TNFAIP6 NIPSNAP3A C2CD2 SLC7A11
METTL21C SH3TC2 CXCL3 FDXR CREB5 ABHD15 LAMC2 GATA3 PTX3 RAD9B TMSB10 SKP2 RHOBTB1 PCGF1 ADAMTS17 GBP1 ZNF555 GHDC CSTA SERINC5 RNF149 AGMAT ANTXR2 FAM13A ARHGAP18
LPAR3 CCDC43 PNPLA3 NOG DLEU7 LENG8 SEPTIN8 HOXA1 APOBEC3C LYPD3 PSAT1 CTPS2 CHAC1 HOXC12 GIMAP2 ACOT4 CALCRL ELL2 HSD11B1 BNC1 LOXL2 RESF1 ZNF625-ZNF20 WNT8B HTRA4
NUPR1 CASP9 CASTOR1 TMEM134 ARG1 PPP1R14A PMP2 VNN1 ST8SIA1 FAM217B COXFA4L3 TNP1 CISD2 KCNN4 ARL14 PFDN5 GLT8D2 MCM9 TMEM250 MAP2K2 BRAT1 ERN1 THTPA GLI2 G0S2
PAPPA UBE2E2 SRXN1 SHISA3 GRB14 TOR4A DEFA5 IL12A ZNF365 NOB1 MIR99AHG METTL1 ULBP2 ANTXR1 RAB4B CLEC11A IL15RA SPX ANKRD31 TMEM267 PCDHGA3 CDK5RAP3 RGS4 BLCAP STS
LY6E ZCCHC4 NID2 MAB21L3 EMC6 EVI2A ISY1 NKIRAS2 TIGD1 CLEC4G CAGE1 IL6 SLC35G1 TAF4B PLXNA2 KCNU1 SEC31B NBL1 SLC16A5 NFXL1 ID1 UAP1L1 ERF ZNF426 TNFSF9
TAF15 SP7 ADGRE1 TCL1B CCDC110 BMP2 TSLP RFNG S100P S100A2 LSM10 MPP2 KDM7A ABHD17A HASPIN SCG5 AGXT2 RIOX2 FDXACB1 HMGA1 TMEM200A SSX5 CCN6 SNHG32 PRICKLE1
FPGT RGCC LY96 DCDC2 EML3 SAYSD1 GPAM KIRREL3 TMEM14C TOMM40L AHCY PIR ALOX12 TMEM81 TATDN1 MS4A4A TSPAN31 SPC24 SARS1 DPP4 CXCL2 SLC26A3 AKR7A2 ULBP1 HCLS1
KLB CPED1 TRIM59 PIK3CB SLC27A2 TNFSF15 PDCD1LG2 NSMAF IFIH1 C1orf116 DYNLT2 NUBPL VANGL2 AFAP1L2 TNFAIP2 MAD1L1 SLC18B1 CDC42EP3 LYSMD3 MCRIP2 TAFAZZIN RFXAP KCNK13 LYPD1 TRIML2
TMEM69 HCAR3 IMPA2 SPRY2 ABHD14B SPHK1 BIRC3 TUSC2 RPS18 AGTR1 GLCE EXTL2 POLR1G GH1 RYK TBCD KRT18 AKT2 FZD2 PLOD2 PSME1 ZNF385B PDP2 GPR19 SEMA5A
DMKN TLR3 CUTC TRIM21 ALOX5AP ERV3-1 TNF ECSCR CAMK2D RPP25 CXCL8 DACT1 NAA60 CXCL5 CLTRN

Targets supported by Microarrays, PAR-CLIP (64):
ACSL4, ADAM19, ADAMTS3, ADCY6, ADORA2B, ADRB1, ALDH1A3, ALG6, BEND3, BTN3A2, C11orf68, CCND2, CD109, CHAMP1, CHST3, CLDN2, CLMP, CMTM3, CMTM7, CMTR2, CXCL1, DUSP7, EPM2AIP1, FMNL3, HECTD3,
HGH1, HOXB5, IFFO2, IL1B, LIMD1, LONRF3, MECP2, NDE1, ORAI1, PDP1, PER2, PIK3CG, PLPP3, POLR3D, PROSER2, RAB11FIP5, RBPJ, RNF125, RNF38, SERTAD2, SGPL1, SLC19A2, SOAT1, STEAP2, TAP2,
TBC1D10B, TMEM268, TMEM41A, TRAF1, TRIM47, TRMT13, TRMT61B, USF3, VGLL4, ZBTB21, ZNF121, ZNF395, ZNF526, ZNF557

Targets supported by Microarrays, PAR-CLIP, sRNA-Seq (104):
- RPL15 (ribosomal protein L15)
- HIP1 (huntingtin interacting protein 1)
- SNX12 (sorting nexin 12)
- RBM14 (RNA binding motif protein 14)
- RHOF (ras homolog family member F, filopodia associated)
- GLTP (glycolipid transfer protein)
- BRMS1 (BRMS1 transcriptional repressor and anoikis regulator)
- SLC43A3 (solute carrier family 43 member 3)
- NAPA (NSF attachment protein alpha)
- NUDT22 (nudix hydrolase 22)
- CDKN1B (cyclin dependent kinase inhibitor 1B)
- CCDC86 (coiled-coil domain containing 86)
- PFN2 (profilin 2)
- RRP7A (ribosomal RNA processing 7 homolog A)
- TOB1 (transducer of ERBB2, 1)
- BCCIP (BRCA2 and CDKN1A interacting protein)
- SLC52A2 (solute carrier family 52 member 2)
- CKS2 (CDC28 protein kinase regulatory subunit 2)
- VIM (vimentin)
- EMG1 (EMG1 N1-specific pseudouridine methyltransferase)
- FOSL1 (FOS like 1, AP-1 transcription factor subunit)
- AVPI1 (arginine vasopressin induced 1)
- TUBB2A (tubulin beta 2A class IIa)
- TRIM25 (tripartite motif containing 25)
- RHBDF2 (rhomboid 5 homolog 2)
- ERRFI1 (ERBB receptor feedback inhibitor 1)
- ARFIP2 (ARF interacting protein 2)
- ASNS (asparagine synthetase (glutamine-hydrolyzing))
- LSM2 (LSM2 homolog, U6 small nuclear RNA and mRNA degradation associated)
- LITAF (lipopolysaccharide induced TNF factor)
- IST1 (IST1 factor associated with ESCRT-III)
- MCRS1 (microspherule protein 1)
- DCAF7 (DDB1 and CUL4 associated factor 7)
- ATP5IF1 (ATP synthase inhibitory factor subunit 1)
- RPS4Y1 (ribosomal protein S4 Y-linked 1)
- TRAF4 (TNF receptor associated factor 4)
- M6PR (mannose-6-phosphate receptor, cation dependent)
- CAPG (capping actin protein, gelsolin like)
- TPRA1 (transmembrane protein adipocyte associated 1)
- CHEK1 (checkpoint kinase 1)
- PAK4 (p21 (RAC1) activated kinase 4)
- RFWD3 (ring finger and WD repeat domain 3)
- MICALL1 (MICAL like 1)
- PKMYT1 (protein kinase, membrane associated tyrosine/threonine 1)
- OSTC (oligosaccharyltransferase complex non-catalytic subunit)
- LBH (LBH regulator of Wnt signaling pathway)
- RPLP0 (ribosomal protein lateral stalk subunit P0)
- FOXRED2 (FAD dependent oxidoreductase domain containing 2)
- SLC39A11 (solute carrier family 39 member 11)
- TCIM (transcriptional and immune response regulator)
- MRPL37 (mitochondrial ribosomal protein L37)
- TLCD1 (TLC domain containing 1)
- ZNF512 (zinc finger protein 512)
- USP39 (ubiquitin specific peptidase 39)
- PPARG (peroxisome proliferator activated receptor gamma)
- TCOF1 (treacle ribosome biogenesis factor 1)
- MGAT4B (alpha-1,3-mannosyl-glycoprotein 4-beta-N-acetylglucosaminyltransferase B)
- UHRF1 (ubiquitin like with PHD and ring finger domains 1)
- LTAP1 (lipid transport auxiliary protein 1)
- LUC7L2 (LUC7 like 2, pre-mRNA splicing factor)
- PHLDA3 (pleckstrin homology like domain family A member 3)
- SRM (spermidine synthase)
- SUPT4H1 (SPT4 homolog, DSIF elongation factor subunit)
- SLC75A1 (solute carrier family 75 member 1)
- RPS9 (ribosomal protein S9)
- TMA16 (translation machinery associated 16 homolog)
- FBL (fibrillarin rRNA 2'-O-methyltransferase)
- RNF181 (ring finger protein 181)
- VEGFA (vascular endothelial growth factor A)
- UBE2D2 (ubiquitin conjugating enzyme E2 D2)
- CDK16 (cyclin dependent kinase 16)
- FPGS (folylpolyglutamate synthase)
- YRDC (yrdC N6-threonylcarbamoyltransferase domain containing)
- SEMA4B (semaphorin 4B)
- PAQR4 (progestin and adipoQ receptor family member 4)
- PCED1B (PC-esterase domain containing 1B)
- HDGF (heparin binding growth factor)
- PRKAG1 (protein kinase AMP-activated non-catalytic subunit gamma 1)
- TRIB3 (tribbles pseudokinase 3)
- TMBIM6 (transmembrane BAX inhibitor motif containing 6)
- NELFB (negative elongation factor complex member B)
- TFPI (tissue factor pathway inhibitor)
- NOL6 (nucleolar protein 6)
- SQSTM1 (sequestosome 1)
- EMP1 (epithelial membrane protein 1)
- CKAP4 (cytoskeleton associated protein 4)
- SZRD1 (SUZ RNA binding domain containing 1)
- EFHD2 (EF-hand domain family member D2)
- NIF3L1 (NGG1 interacting factor 3 like 1)
- CDC37 (cell division cycle 37, HSP90 cochaperone)
- LYPLA1 (lysophospholipase 1)
- SPNS1 (SPNS lysolipid transporter 1, lysophospholipid)
- NME4 (NME/NM23 nucleoside diphosphate kinase 4)
- CSK (C-terminal Src kinase)
- ZDHHC3 (zDHHC palmitoyltransferase 3)
- NEDD8 (NEDD8 ubiquitin like modifier)
- TMEM158 (transmembrane protein 158)
- SIGMAR1 (sigma receptor chaperone 1)
- TMEM38B (transmembrane protein 38B)
- MRPL48 (mitochondrial ribosomal protein L48)
- PIK3C2A (phosphatidylinositol-4-phosphate 3-kinase catalytic subunit type 2 alpha)
- DCTD (dCMP deaminase)
- DDX19A (DEAD-box helicase 19A)
- DAZAP2 (DAZ associated protein 2)

Targets supported by Microarrays, qCLASH (2):
- ARMC10 (armadillo repeat containing 10)
- HOMER1 (homer scaffold protein 1)

Targets supported by PAR-CLIP (780):
RBAK, ZFP92, GCNT2, CASK, CA13, TUT1, FBXO42, C16orf95, PLEKHA3, ZNF627, USP12, CACNA2D4, SMAD1, MSL3, LY75, HOMEZ, ANKLE1, KHNYN, CACNA1I, RTN4IP1, ZNF300, TCN1, ARVCF, VPS4B, KRABD2,
GADD45B, OLR1, C17orf113, RNF207, GRIN2D, NUDT19, SH2D3A, GJB3, SEPTIN1, MTM1, TBL1X, HHAT, CA5B, NANOS1, TRIM38, TBC1D22B, CPNE8, AHR, PHF2, CGRRF1, JMJD1C, WDR24, AP4S1, CHN1, DSTYK,
CNNM3, TJAP1, VPS9D1, ZNF585A, C20orf173, ARL13B, TRIM35, ZBTB45, TINF2, SIAH3, CDC14A, ZNF549, OR51B4, RLF, SLAMF7, CRPPA, RPTOR, RCBTB1, MKRN3, ZNF358, MAPK13, ZNF138, NME1-NME2, BAHCC1, GINS3,
FAM131A, PRXL2C, RNGTT, KCTD2, TMEM182, PRR7, MTR, SLC52A3, KREMEN1, ZNF689, ZNF780A, ZNF280B, ZMYM5, CD84, ZNF587, PRSS36, ZSWIM1, DBR1, SLCO5A1, MACC1, CARD8, USP42, CAND2, RNF217, PLEKHH2,
PDE12, PDE4B, ALG10, RUSC2, KLHL28, FIZ1, RALGPS2, TSC1, PIP4P1, PAK6, ARAP3, IPO11, STYX, UBXN7, ETV3, SLC38A7, H2BC8, SLC20A2, MAP9, RHBDD1, HDIP1, TMEM26, TCF20, ZNF83, TCEANC2,
MXD1, AP5Z1, PITX2, TFIP11, PLCXD2, SH3PXD2B, DIAPH2, SLCO4A1, KCNN3, MAP2K7, MAPKBP1, S1PR2, CCNI2, CASP10, ZNF626, ULBP3, SLC25A21, CERS5, OR4D2, PRDM15, PWWP2A, ATP8B3, ZNF2, C1orf115, ZNF490,
FKBP14, NKX3-1, VPS26C, ITPRIP, KPNA5, TEPSIN, ENSG00000204422, ADAMTSL2, SLC15A3, SLC9A9, STOX2, GALK2, GPX7, ACTR10, ARTN, ANPEP, NCDN, GNG2, ZNF559, CATSPER3, FBXO10, RERE, POU2AF1, FEM1A, WASL,
GPATCH3, SACK1F, OXSM, STK35, XDH, SLC36A1, CD274, RSKR, ATG10, RABGGTA, SNAI1, PDCD7, MTA3, PABIR3, IL1A, H1-4, POU2F2, CACNG7, AOC3, ST6GALNAC6, THSD1, ERCC6L, MEX3C, BCL3, LNX2,
TUBAL3, MST1R, FECH, NAGS, SACK1G, TNFRSF10D, TMEM100, SLC48A1, SLC46A1, SLC2A8, BRI3, SNN, MED26, SLC25A42, LPXN, DNAJB4, FZD8, WNT10B, QTRT2, USP38, GPAT3, GON4L, TMEM184C, WNK2, TAF8,
WDR37, RECQL5, GOLGA8B, CCDC149, ZNF737, PARS2, CASP4, SIX1, ADAT3, GABRQ, ZFP14, NLGN1, ACTG2, ZDHHC1, CYB5R4, SLC60A2, DHRS1, NIPAL2, B3GALT9, SERF1B, B4GALNT3, KLF16, ZNF251, TBCK, TXNL4B,
ZBTB10, INTS12, NOM1, UMAD1, NSMCE3, NAA40, MOK, SLC25A34, WRAP73, RFX2, TMEM184A, FAM174A, ZNF775, SYK, TMEM170A, GPR157, HCN4, SLC25A25, STX2, CD4, HUS1, ST3GAL2, NF2, NOPCHAP1, SPRY4,
PARG, KLF2, S1PR5, GALR2, MTHFD2L, VTI1A, PAX9, HROB, METTL15, ZNF221, KCNS3, CDYL, DCAF15, SLX4, C2orf81, LRRC75A, TTC4, LINC02693, ZNF749, CD79A, CNKSR3, ZP4, CPT2, ELK4, BNC2,
CHST6, KCNK5, MYBL1, ZNF212, ZNF263, TFAP2E, HOXC8, ATP6V1C2, ETNK2, KCNH6, SLC7A7, LRRC8E, STX1B, TESMIN, S1PR1, ELMO2, CRYBG1, ALG11, MKKS, BCL2, ZNF562, ATXN7-1, TRERF1, DNAI2, ZYG11B,
PXDC1, DNAJB2, CD74, MCUR1, MAST2, CITED1, FREY1, ZNF678, VARS2, NRBP2, HPD, MON1A, EFNB1, NECTIN1, PRR36, ZKSCAN5, C1orf174, RABGEF1, TRAPPC13, DIRAS1, FOCAD, KCNK6, DLL1, USP45, MEGF8,
SGK3, ETV5, SLC37A4, TENT2, MTF1, ZNF254, NDST1, URGCP, GRAMD2B, LCORL, GOLGA3, BIVM-ERCC5, TERF1, ALPI, PLPP6, HS3ST3B1, B3GNT7, ABHD5, RCCD1, YPEL5, FGFR3, RAB3B, CASP8, CLCF1, CDH3,
LIMK1, POP1, CD82, TFEB, TRPM4, KLF13, SMPDL3A, WDR19, SERPINB13, ABCC10, RIPK1, CCDC120, CCR5, CLDN12, BTG2, PPP1R3E, ACVR2A, CLEC16A, H2BC15, RWDD2B, TBC1D5, NOCT, CD226, CLCN2, HR,
INHBA, RRAGC, AOC2, SAMD10, VPS37B, MTCL3, FOXO4, ZNF35, FIGN, INPP5A, GCSAM, NOL9, ENSG00000270299, WNT4, ZNF649, TESK1, PELO, ABHD17B, MUC5B, MBP, OASL, SLC66A2, ATF7, SNAPC2, MICOS10,
TUBGCP5, ADPRH, ATG16L1, CRAT, KMT2B, MMACHC, ARMC5, TBX15, KANK1, CTBS, PCNX4, HRH1, RABIF, HBP1, PPM1E, ZNF641, PEX13, INKA2, GRID2IP, ARIH1, SLC45A4, WDR12, REST, RBM48, ZEB1,
TCTA, PKP1, RHBDL3, FAS, ZNF335, TRIM39-RPP21, ZNF496, IER3, CHST8, C5orf34, SNX30, WIPF2, RBBP9, MXD3, SLC26A11, JAG2, PLXNC1, MIER2, PLAG1, CBX8, SOCS3, ZNF773, SLC6A9, CLN8, RGP1,
CMTM8, ZNF417, NPC1, ZNF714, SLC35C1, ARHGAP39, DEF6, DCAKD, KLHL8, MTMR11, MYO9B, PROK2, MLH3, N4BP2L2, FASTKD5, ATAT1, IKZF3, ZNF697, SEMA3A, NLE1, POMGNT2, MARK4, MAP1S, EIF2AK2, HOXA3,
ZNF319, CNEP1R1, TRMT2B, ZNF778, BCL10, DNAJC14, MYO9A, PTK7, SMYD4, ZNF614, PEAK1, ANKRD49, MTG2, IQCE, SLC38A12, ALPK1, RASSF3, DNAJC27, CREBL2, CDH24, ABCA7, SRRD, PHTF1, ADAMTSL5, RCOR3,
TICRR, ZNF606, NFKBIB, FYCO1, GNPDA2, CBX7, FCHSD2, SNX29, LHX1, CDC40, UBE2W, C6orf47, NHEJ1, VSIG10, MC1R, NAA35, PRDM16, TRIM44, ZNF473, KIF24, TRIM4, LMO3, PPP3CB, ZNF274, ZFP90,
CFAP418, SLC14A2, CITED4, ERCC2, SENP8, LMBRD1, BRAP, LARS2, RIBC2, LAPTM5, ZNF346, EDA2R, HAUS3, RUNX3, ZBTB40, H2BC7, GPR108, EID2B, DOK3, ZDHHC15, DGAT1, EXPH5, RIMS3, FAM50B, VPS53,
PDCL, MFSD11, RALGDS, SMAD7, NR1H3, PPP3CC, LATS2, ACTMAP, FKBP1C, LZTS3, RUNX1, TCTN2, SHTN1, RNF31, UNC13B, OR2T6, SLC16A11, TGIF2, ZNF43, TINAGL1, AKT3, UST, ARRDC2, ERO1B, SLC9A5,
MANEA, THAP1, SNTB1, ARHGAP4, PEX26, HCN3, DUSP10, ZNF107, SCAMP5, ARHGAP33, JAK3, NXPH4, ITGB2, CIRSR, CEP89, ARSK, PALM2, SPPL3, CSF3, FAM111A, SIX2, RUFY3, SREK1, OR5B12, LIN28A,
PI4K2A, SYT4, SCMH1, POLL, FAM76B, TMEM231, RTN4R, CFTR, ICOSLG, SGSH, SCN5A, CADM4, ARHGAP30, TLE3, FOXF1, PML, ZNF765, CAMK4, LDLRAP1, ANO1, AICDA, STING1, KLF9, DTX4, MEF2B,
ZNF570, CCNF, TMEM25, PIGV, UMPS, ENSG00000272822, ACER2, ERI1, CCDC136, CADM1, SNX15, PCBP4, MARCHF2, NKX6-1, KCNJ12, MAPRE3, NFKB1, OTULIN, ZNF267, PAQR9, OR2B6, ZSWIM5, WHRN, ITPKB, ZNF800,
RUNDC3B, ENSG00000258311, IPCEF1, UNC5B, FZD10, FERRY3, SERF1A, TLR1, ZNF518B, EBF1, PKD2L1, PDGFRA, NCK2, LYSMD1, TTYH2, CXCL12, ZNF320, MED1, ZNF865, INIP, MAPDA, ZNF91, RYBP, FOSB, JCAD,
NHLRC2, LDAF1, HPS4, MSANTD2, TNFRSF10A, PPARGC1A, MATCAP1, CCNDBP1, SLC10A4, SECISBP2L, ECEL1, CERS4, SLC25A44, SIRPA, ASIC3, ST3GAL1, TIGAR, POFUT2, PGGT1B, MCOLN1, ST6GALNAC5, TENT5C, MX1, ZNF850, UBN2,
EOGT, WFS1, RAP1GAP2, SETD6, CRAMP1, MTX3, RPS6KC1, ALPK3, ZNF571, RNASEL, MAPK8, SNAPC3, RAB29, SH3BP5L, TRIM58, TOP3A, SFSWAP, ZNF558, ZNF436, SLC35E1, ZNF497, HYCC1, ASB6, SLC7A6OS, PRKCE,
ZNF519, BACE2, ACOT2, HELZ2, RAB3A, DSE, TEX19, ZNF197, ERC1, TTC33, MBNL3, TOGARAM1, AP2A2, LINGO1, FBXO31, PCDH18, P2RY2, DDX4, ZNF707, MAGEA1, CYB5R5, ZMYM6, DDX20, AREL1, ZNF746,
NKD1, ASIC2, DENND2D, RAB8B, RAD18

Targets supported by PAR-CLIP, qCLASH (2):
JPH1, ZNF805

Targets supported by PAR-CLIP, qCLASH, sRNA-Seq (7):
- SOX4 (SRY-box transcription factor 4)
- CBLL1 (Cbl proto-oncogene like 1)
- KRT19 (keratin 19)
- MT-CO2 (mitochondrially encoded cytochrome c oxidase II)
- MPZL2 (myelin protein zero like 2)
- MT-CYB (mitochondrially encoded cytochrome b)
- CDC25A (cell division cycle 25A)

Targets supported by PAR-CLIP, sRNA-Seq (756):
ATP1B1 PDXDC1 HNRNPM SP2 TBC1D14 DNAJC8 JAGN1 XBP1 MRPS35 ABHD4 TMED1 TIMM8A DDX3X MIDN RPL10 AGPAT2 HEBP2 BRD9 H4C9 KLC2 ASF1A DOLPP1 HSPB1 MGST1 MAP7D1
NPR3 GALK1 NUP58 THAP11 PARD6B ABRAXAS2 RDX TRIR GART RRAS ARHGEF2 IGFBP2 KLHDC10 EZR FMNL1 SDHD TMEM165 JPT1 PCLAF TMEM123 SH2B1 POLR1D AP2S1 STT3B DGKZ
ACTR8 POFUT1 SMTN TYK2 USP9X LARP4B CIC RFC1 PRPSAP1 SIN3A FBXW11 NAA50 SNX5 RTN3 QSOX2 OSER1 CTXN1 HSD17B11 GABARAPL2 PLK1 DBNL BLOC1S6 POLR2C HADHB LAD1
GRWD1 TUBGCP2 ODF2 TAF9 TBC1D9 FXR1 PSMF1 MEN1 UCP2 PRKAR1A LYPLA2 MSL1 THOC5 NDUFV1 ARHGAP11A SSU72 NUDT11 CSNK2A1 DNM2 GSE1 YES1 UBXN4 SPR TSEN15 MSN
CCDC85B ARF6 RPUSD1 SLC2A4RG PPP1R8 PSMA5 PLPP2 TEX261 TBC1D7 RNF11 UBB AEBP2 PIP5K1A LAPTM4B CERS2 YWHAH SORBS3 CDH1 CCDC34 RPL23A SMARCE1 PCYT1A ANAPC13 FDFT1 PTDSS1
ZBTB33 ZBTB7B CFAP36 MED8 PAQR5 MAGOH HSD17B10 HLA-C DYNLRB1 ATG101 MOB1B RPS23 ANKRD10 KRT8 ABLIM1 NOC4L MID1 MIEN1 ARF1 RANGAP1 DDX6 BRD7 PAFAH1B2 CLPTM1L STIM1
HNRNPU MID1IP1 ETF1 TAB2 ARHGDIA TUFT1 WASF1 SLC25A5 CERCAM ST6GALNAC4 CSTF1 NUDCD2 SRSF7 TSPAN17 ARGLU1 SH3GLB2 HBS1L RNF113A PPP2R5C CTNNB1 PNPLA2 RIPOR1 CUL3 DIPK1B PSMG3
H3-3B GDE1 ZPR1 TPM3 MCM4 ZZZ3 SSBP4 TTC19 HS6ST2 EXOC7 SLC38A5 BET1 B4GALT3 MANBAL SMUG1 AKAP19 PFAS NPC2 CEP85 CLN6 USB1 OCIAD1 TMEM9 NR4A1 TOMM6
CYC1 PLS3 EPB41L1 ANP32A CBX3 CARHSP1 COPS7B RTRAF TONSL RNF187 RERG RPRD1A NACC1 CMPK1 SH3BGRL3 CDKN2C LLPH UBA3 CHAF1A TFAP2A SPOP WDR46 KLF5 IGF2BP2 IRX3
POLR2B SMARCA2 TMEM258 PROM2 MDM2 MDK HS6ST1 CD58 GTF2H3 UBC WWC1 TMEM11 TIMM23 NIPSNAP1 RRN3 TUT4 TSPAN4 ADRM1 TENT5A HARS2 RUSF1 CS MTCH1 BACH1 FADS2
TMEM167A ALDH1B1 NUS1 PLEKHB2 ZIC5 NDUFA11 POLR2A ZNF664 B4GALT1 ATP6V0E2 R3HCC1 SLC35B4 NEK4 NUDT5 H2AC6 RCN1 CREBZF NCSTN RPS20 TMEM63B NELFA RAB25 MAN2A2 THOC3 BOD1
CBR1 RAB3D EEF1AKMT4 UTP4 INPPL1 LYRM2 TEX264 TM2D1 COMTD1 PPIA MED29 SLC38A10 UXT LIN9 FBXW5 NKRF TLE4 UBR7 SYVN1 PGLS TNIP1 EIF3H PRPF3 RPS29 SRSF9
MLXIP HES1 SIK1 CDV3 SCYL1 MTPN YWHAZ LMAN1 EEF1A1 NDUFB10 KDELR2 PIM2 NAA10 GFUS CBFB GEMIN4 KCNK1 CALM2 MLF2 ZMAT2 NOL11 STMP1 CUL1 RAC2 KPNA3
API5 TECR LACTB2 NRSN2 ZC3H15 EIF3A PBK BNIP1 EEF1G CYB5R1 WRNIP1 C1QBP KLF3 RNF130 GLOD4 FKBP11 CENPH ORC1 RANBP1 ERH ABCE1 NAXE CXCR4 PRKAB1 SNCG
SEMA3F MED20 STOM PPP1R16A SMAD2 SHMT2 STARD7 SAP18 RPLP1 COX16 PARP1 PPP2R1A MARS1 TOR3A WDR82 ZDHHC8 SPC25 SLC25A23 EMC8 SUPT6H EDF1 UTP3 ENTREP3 SHKBP1 DHDDS
ISCU SNAP47 NT5C2 VAMP2 ATP5F1A FADS3 PRCC CPSF1 UQCR11 TPD52 H1-10 MRPL22 HIST2H2AA3 JTB RPA2 STMN1 CELSR1 SMARCA5 NME1 SMIM12 DPM2 GET1 AZI2 TRABD GNB2
NAB2 ENSA MAP1LC3B PRSS21 DCBLD2 ZNF146 TIMCC CCDC97 UBTF DOK4 RFT1 ZWINT PODXL2 RTL6 GLP2R SDF4 ZBTB38 CCDC59 FLNC PPIL4 ARPC2 FOXRED1 CSNK1G2 NAA15 RNF182
CMIP TMEM87A FTH1 EFR3A DBNDD2 WRAP53 CKAP2 MTX2 ZNF3 AJUBA PSMA7 SCAF4 ZFR GFER SRSF3 ZNF384 CHCHD10 UBE2B DDX24 PSMD3 PGAM5 ORAI2 FKBP1A BSCL2 AKIRIN1
H2AZ1 NDUFS2 CDKN1A TWNK DAZAP1 PITPNM1 KIF1C COLGALT1 IMP3 EPHB4 PCBP2 LDHB RAP1A JDP2 GTPBP3 MYL12B PTOV1 CYFIP1 ALDOC CHCHD5 THAP4 MYO19 ABITRAM COA1 KRR1
PREB CNOT3 MOV10 PITPNB SLIRP LCP1 CDT1 POLR3K COPS4 MRPL27 MYO1B TCEAL9 RNF14 CCDC9 ARL2BP ATP13A1 HNRNPLL MRPS18A IRF2BP1 TAF6 ZNF581 ARRB2 LSR MRGBP NGRN
PPP2CB TRAF7 RAB14 APPL1 MRPS7 SCNM1 TPRN ELAVL1 CUL4B CSNK1D CLCN7 SUMO3 MTAP AZIN1 UBE2D3 NOP16 IFITM2 MAPKAPK5 EIF1 MROH1 PPIE MFAP1 GABARAPL1 SNX3 PRADC1
ACSS2 RPS8 RBCK1 PPP2R2A GTPBP2 DNASE2 DCTN4 FYTTD1 DNAJC11 NPM1 ZBED5 DNAJC2 DNAJC9 PBRM1 SRSF4 GABARAP REEP4 PRAF2 AIP PKP3 TM9SF2 CCT3 CLDND1 TSEN54 AHNAK
MTMR2 SEC31A CASP2 HSBP1 MED15 MRRF RPL28 ATP13A3 CENPI TACC3 MT2A SOX12 BOLA3 FBXW2 SLC44A2 PRSS23 ATAD3A ANO6 H3C10 PSMD14 SNRPC RBM4 EIF4A1 RCSD1 MAGEA12
PI4KB PDCD2 SEC22C CENPQ SSR1 MIS18A RPS27 PMAIP1 MGAT1 TERF2IP SERINC1 METTL5 CIZ1 CPD SAP130 NFE2L1 NEK7 ATP2A2 METTL9 PSMB2 ISOC2 ABCF2 DAB2 NDUFA7 THUMPD3
RNPS1 DENND1A SMC3 MRPL51 MEA1 BOLA1 RPL27A PPHLN1 SELENOT GSK3A SCO1 TPT1 SMIM13 CD81 SELENOS SEC13 ANAPC5 AIRIM GTF2F1 CRYZ CYREN TADA3 SUN2 LSM3 AK2
FAM117A VCL AHSA1 TXNRD1 FH RCC1 RAB11A CASC3 PTPRS TBL1XR1 KIF22 MIS12 TUBA1C HSD3B7 RNF26 PRMT6 PRR14 CSTB RAB4A BID LMAN2 KIF18B DUS3L GTPBP1 PDIA3
DNTTIP1 TMEM94 MRE11 TMEM223 SREBF1 USP20 MEMO1 DCTPP1 COPS6 PYURF ACKR3 COQ8A HOXC10 EMP2 HNRNPA1 KMT2E MAP3K7 TIMM21 SDR39U1 COTL1 COPZ1 STAU2 HCFC1 CDCA5 AP1M2
TRIT1 PCED1A BPTF NDRG3 PLXND1 H2BC21 JMJD6 SNX1 SYNGR2 GOLGA7 PDHA1 ARID3A PDCD11 ALDH3B1 AGL UNC119B LSM8 LPL GCLC CTSH KLC1 COL18A1 SLC39A9 ORC6 TNFAIP1
CD2BP2 SETD7 LYAR PSMA4 TRAPPC8 PGAM1 PPP1R35 PRAME ZNHIT1 ANXA4 UQCRH ELK3 THOC6 ZFAND2A S100A11 OGFOD2 MYBL2 SNAPC5 EREG AEN OTUD5 CAPNS1 IP6K2 KDELR3 MAPKAPK2
NIP7 NREP WTAP RBM12 EEIG2 CFL1 SMARCA4 CLDN4 NME3 SLC39A10 UBE2K POLR2F GOLT1B BCAR1 SNX2 IDH3A YY1 RPP30 S100A14 PHB1 CLTA GBA1 USP19 ATG13 MANEAL
TAF9B ITGA3 REEP5 ALKBH5 CDC50B CTNNA1

Targets supported by qCLASH (23):
MT-ND1, AASDHPPT, CCT2, HSDL2, EGR1, TMT1B, MT-ND2, YBX2, KCNQ1, SLC35D2, RPL41, PPA2, MT-ND4L, APOBEC1, C2orf72, CRTAM, NOMO1, MT-ND3, SFXN4, METTL24, MVK, MT-ATP6, LRRK1

Targets supported by qPCR (1):
- INHA (inhibin subunit alpha)

microRNA: hsa-miR-7-5p
